Relations of Homo sapiens SLC6A9 in curated interaction databases, through Pathway Commons

SLC6A9 interacts with CFTR (IntAct) [PMID 36012204]; DTX2 (BioGRID) [PMID 35198878]; GABRR1 (HPRD) [PMID 10625616]; H1-5 (IntAct/BioGRID) [PMID 30021884]; HRAS (BioGRID) [PMID 30639242]; IGHG1 (IntAct) [PMID 15174051]; KCNJ2 (IntAct) [PMID 32541000]; KCNK3 (IntAct) [PMID 36012204]; KRAS (IntAct/BioGRID) [PMID 30194290, 34079125]; NRAS (IntAct/BioGRID) [PMID 30194290]; PRKCA (HPRD) [PMID 7595479]; RHOA (BioGRID) [PMID 31871319]; RHOB (BioGRID) [PMID 31871319]; SLC3A2 (BioGRID) [PMID 34709416]; STX1A (BioGRID/HPRD) [PMID 10722844]; THOC2 (IntAct/BioGRID) [PMID 26496610]; TMEM17 (IntAct/BioGRID) [PMID 26638075]; TMEM216 (IntAct/BioGRID) [PMID 26638075]; UPK1A (IntAct/BioGRID) [PMID 28514442].